GO Biological Process Annotations 2025
Organism: Homo sapiens
Source: Harmonizome
curated annotations of genes with biological processes

regulation of cell projection assembly: CCL19, FAM110C
  Any process that modulates the rate, frequency, or extent of cell projection assembly. (Gene Ontology, GO_0060491)
response to bacterial lipopeptide: TIRAP, TLR10, TLR2
  Any process that results in a change in state or activity of an organism (in terms of movement, secretion, enzyme production, gene expression, etc.) as a result of a bacterial lipopeptide stimulus. (Gene Ontology, GO_0070339)
oxidative RNA demethylation: ALKBH1, JMJD6
  The removal of the methyl group from one or more nucleotides within an RNA molecule involving oxidation (i.e. electron loss) of one or more atoms. (Gene Ontology, GO_0035513)
positive regulation of synaptic vesicle priming: UNC13B
  Any process that increases the frequency, rate or extent of synaptic vesicle priming. Synaptic vesicle priming is the formation of SNARE-containing complexes, bringing synaptic vesicle membrane and plasma membranes into close proximity and thereby facilitating membrane fusion. (Gene Ontology, GO_0010808)
negative regulation of synapse maturation: ARHGEF15, NEUROD2
  Any process that stops, prevents or reduces the frequency, rate or extent of synapse maturation. (Gene Ontology, GO_2000297)
regulation of purine nucleotide metabolic process: ATP5IF1, LACC1, MACROH2A1, PCDHB11, PCDHB16
  Any process that modulates the frequency, rate or extent of purine nucleotide metabolic process. (Gene Ontology, GO_1900542)
regulation of B cell mediated immunity: BTK, FCGR2B
  Any process that modulates the frequency, rate, or extent of B cell mediated immunity. (Gene Ontology, GO_0002712)
positive regulation of cGMP-mediated signaling: KDR, RUNDC3A
valine metabolic process: ALDH6A1, BCAT1, BCAT2, HIBADH, HIBCH, HACL2
  The chemical reactions and pathways involving valine, 2-amino-3-methylbutanoic acid. (Gene Ontology, GO_0006573)
biofilm matrix disassembly: CTSG
nucleobase metabolic process: AK1, PRPS1L1, TTR
  The chemical reactions and pathways involving a nucleobase, a nitrogenous base that is a constituent of a nucleic acid, e.g. the purines: adenine, guanine, hypoxanthine, xanthine and the pyrimidines: cytosine, uracil, thymine. (Gene Ontology, GO_0009112)
Rab protein signal transduction: GDI1
  A series of molecular signals within the cell that are mediated by a member of the Rab family of proteins switching to a GTP-bound active state. (Gene Ontology, GO_0032482)
glycosylceramide catabolic process: GALC, GBA1, GBA2, GBA3, LCT, NAT8
  The chemical reactions and pathways resulting in the breakdown of glycosylceramides, any compound formed by the replacement of the glycosidic hydroxyl group of a cyclic form of a monosaccharide (or derivative) by a ceramide group. (Gene Ontology, GO_0046477)
CARD8 inflammasome complex assembly: CARD8
protein K69-linked ufmylation: DDRGK1, UBA5, UFC1, UFL1, UFM1
glycoside transport: REPS1
  The directed movement of a glycoside into, out of or within a cell, or between cells, by means of some agent such as a transporter or pore. (Gene Ontology, GO_1901656)
negative regulation of lipoprotein metabolic process: DBI, ITGAV, ITGB3
  Any process that stops, prevents, or reduces the frequency, rate or extent of the chemical reactions and pathways involving lipoproteins, any conjugated, water-soluble protein in which the nonprotein group consists of a lipid or lipids. (Gene Ontology, GO_0050748)
nephron tubule epithelial cell differentiation: MEF2C, MTSS1
  The process in which relatively unspecialized cells acquire specialized structural and/or functional features that characterize the cells of the nephron tubule as it progresses from its formation to the mature state. (Gene Ontology, GO_0072160)
cellular response to toxic substance: CERS1, EDN1, OPRD1, PINK1, PRKN
  Any process that results in a change in state or activity of a cell (in terms of movement, secretion, enzyme production, gene expression, etc.) as a result of a toxic stimulus. (Gene Ontology, GO_0097237)
male meiosis chromosome separation: M1AP
  The process in which paired chromosomes are physically detached from each other during male meiosis. (Gene Ontology, GO_0051308)
positive regulation of muscle tissue development: MRTFB
  Any process that activates or increases the frequency, rate or extent of muscle tissue development. (Gene Ontology, GO_1901863)
mesenchymal stem cell proliferation: SIX2
  The multiplication or reproduction of mesenchymal stem cells, resulting in the expansion of a stem cell population. A mesenchymal stem cell, or MSC, is a cell that retains the ability to divide and proliferate throughout life to provide progenitor cells that can differentiate into specialized mesenchymal cells. (Gene Ontology, GO_0097168)
epithelial cell maturation: NKX6-1, SIX3, TMEM79
  The developmental process, independent of morphogenetic (shape) change, that is required for an epithelial cell to attain its fully functional state. An epithelial cell is a cell usually found in a two-dimensional sheet with a free surface. (Gene Ontology, GO_0002070)
Cdc42 protein signal transduction: NTN1, SHTN1, WAS
  A series of molecular signals within the cell that are mediated by the Cdc42 protein switching to a GTP-bound active state. (Gene Ontology, GO_0032488)
positive regulation of microglia differentiation: TGFB1
positive regulation of phosphatidylcholine metabolic process: ACSL3
doxorubicin transport: REPS1
purine deoxyribonucleoside metabolic process: DGUOK
  The chemical reactions and pathways involving any one of a family of organic molecules consisting of a purine base covalently bonded to a sugar deoxyribose (a deoxyribonucleoside). (Gene Ontology, GO_0046122)
sorbitol catabolic process: SORD
  The chemical reactions and pathways resulting in the breakdown of sorbitol (D-glucitol), one of the ten stereoisomeric hexitols. It can be derived from glucose by reduction of the aldehyde group. (Gene Ontology, GO_0006062)
biotin transport: ABCG2, SLC27A1, SLC5A6
  The directed movement of biotin into, out of or within a cell, or between cells, by means of some agent such as a transporter or pore. Biotin is cis-tetrahydro-2-oxothieno(3,4-d)imidazoline-4-valeric acid; the (+) enantiomer is very widely distributed in cells and serves as a carrier in a number of enzymatic beta-carboxylation reactions. (Gene Ontology, GO_0015878)
